Disease: neurodevelopmental disorder with motor and language delay, ocular defects, and brain abnormalities
Species: Rattus norvegicus
Database: Alliance of Genome Resources disease annotations
Description: An autosomal recessive intellectual developmental disorder that is characterized by the onset of features in infancy or early childhood and that has material basis in homozygous or compound heterozygous mutation in the INTS11 gene on chromosome 1p36.
Identifier: DOID:0081387
Synonyms: NEDMLOB
Parent terms: is a autosomal recessive intellectual developmental disorder
Evidence codes: IEA electronic annotation

Associated genes (1):
- Ints11 (integrator complex subunit 11): implicated via orthology, IEA based on INTS11 (Hsa), IntS11 (Dme)
